Relations of Homo sapiens CEP89 in curated interaction databases, through Pathway Commons

CEP89 interacts with ABLIM1 (IntAct/BioGRID) [PMID 26638075]; ADSL (IntAct/BioGRID) [PMID 26638075]; AFDN (BioGRID) [PMID 34079125]; ANKRD26 (IntAct/BioGRID) [PMID 26638075]; ANXA1 (IntAct/BioGRID) [PMID 26638075]; ATG16L1 (BioGRID) [PMID 37689310]; ATG2B (IntAct/BioGRID) [PMID 26638075]; BORCS6 (BioGRID) [PMID 34079125]; BRK1 (BioGRID) [PMID 33961781]; C11orf52 (BioGRID) [PMID 34079125]; C2CD3 (IntAct/BioGRID) [PMID 26638075]; CALCOCO2 (BioGRID) [PMID 33961781]; CC2D1A (IntAct/BioGRID) [PMID 26638075]; CCDC138 (IntAct/BioGRID) [PMID 26638075]; CCDC14 (IntAct/BioGRID) [PMID 26638075]; CCDC66 (IntAct/BioGRID) [PMID 26638075]; CCDC77 (IntAct/BioGRID) [PMID 26638075]; CCDC85C (IntAct/BioGRID) [PMID 26638075]; CEP128 (IntAct/BioGRID) [PMID 26638075]; CEP131 (IntAct/BioGRID) [PMID 26638075]; CEP15 (IntAct/BioGRID) [PMID 26638075, 33961781]; CEP162 (IntAct/BioGRID) [PMID 26638075]; CEP164 (IntAct/BioGRID) [PMID 26638075]; CEP170 (IntAct/BioGRID) [PMID 26638075]; CEP192 (IntAct/BioGRID) [PMID 26638075].
CEP89 interacts with CEP350 (IntAct/BioGRID) [PMID 26638075]; CEP43 (IntAct/BioGRID) [PMID 26638075]; CEP55 (IntAct/BioGRID) [PMID 26638075]; CEP63 (IntAct) [PMID 35709258]; CEP72 (IntAct/BioGRID) [PMID 26638075]; CNTRL (IntAct/BioGRID) [PMID 26638075]; CRK (IntAct/BioGRID) [PMID 26638075]; CSPP1 (IntAct/BioGRID) [PMID 26638075]; CTDSPL (IntAct/BioGRID) [PMID 27880917]; CXADR (BioGRID) [PMID 34079125]; DHX35 (IntAct/BioGRID) [PMID 26638075]; DIRAS3 (BioGRID) [PMID 34079125]; DISC1 (IntAct) [PMID 31413325]; DLG5 (IntAct/BioGRID) [PMID 26638075]; ENTR1 (IntAct/BioGRID) [PMID 26638075]; EPB41L4A (BioGRID) [PMID 34079125]; ERC1 (IntAct/BioGRID) [PMID 26638075]; FLII (IntAct/BioGRID) [PMID 26638075]; FLOT1 (BioGRID) [PMID 34079125]; FXR1 (IntAct/BioGRID) [PMID 21653829]; GAR1 (IntAct/BioGRID) [PMID 26496610]; GJA1 (BioGRID) [PMID 34079125]; GPATCH1 (IntAct/BioGRID) [PMID 26638075]; HASPIN (IntAct/BioGRID) [PMID 32707033]; HAUS2 (IntAct/BioGRID) [PMID 26638075].
CEP89 interacts with HAUS3 (IntAct/BioGRID) [PMID 26638075]; HAUS4 (IntAct/BioGRID) [PMID 26638075]; HAUS5 (IntAct/BioGRID) [PMID 26638075]; HAUS6 (IntAct/BioGRID) [PMID 26638075]; HAUS7 (IntAct/BioGRID) [PMID 26638075]; HAUS8 (IntAct/BioGRID) [PMID 26638075]; HIF1AN (IntAct/BioGRID) [PMID 26972000]; HOOK2 (IntAct) [PMID 34882091]; HSPA12B (BioGRID) [PMID 33957083]; KCTD18 (BioGRID) [PMID 33961781]; KIAA0753 (IntAct/BioGRID) [PMID 26638075]; KIAA1671 (IntAct/BioGRID) [PMID 26638075]; KIF14 (IntAct/BioGRID) [PMID 26638075]; KIF7 (IntAct/BioGRID) [PMID 26638075]; KRAS (BioGRID) [PMID 34079125]; KRT8 (BioGRID) [PMID 34079125]; LATS2 (BioGRID) [PMID 24255178]; LCK (BioGRID) [PMID 34079125]; LUZP1 (IntAct/BioGRID) [PMID 26638075]; LYN (BioGRID) [PMID 34079125]; MAGEA9 (BioGRID) [PMID 33961781]; MAGEA9B (BioGRID) [PMID 33961781]; MAP7D3 (IntAct/BioGRID) [PMID 26638075]; MARK2 (IntAct/BioGRID) [PMID 26638075]; MB21D2 (IntAct/BioGRID) [PMID 26638075].
CEP89 interacts with MED4 (IntAct/BioGRID) [PMID 26638075]; MLLT1 (BioGRID) [PMID 33961781]; MLLT3 (BioGRID) [PMID 33961781]; MOB2 (IntAct/BioGRID) [PMID 26638075]; MOB4 (IntAct/BioGRID) [PMID 26638075]; MPHOSPH9 (IntAct/BioGRID) [PMID 26638075]; MYH9 (IntAct/BioGRID) [PMID 26496610]; NAV1 (IntAct/BioGRID) [PMID 26638075]; NCS1 (IntAct/BioGRID) [PMID 26638075, 32296183, 33961781]; NDC80 (BioGRID) [PMID 34079125]; NINL (IntAct/BioGRID) [PMID 26638075]; NME7 (IntAct/BioGRID) [PMID 26638075]; NMT1 (IntAct/BioGRID) [PMID 26638075]; NPHP4 (IntAct/BioGRID) [PMID 26638075]; OBI1 (IntAct/BioGRID) [PMID 26638075, 29395067]; OCLN (BioGRID) [PMID 34079125]; OFD1 (IntAct/BioGRID) [PMID 26638075]; PARD3 (BioGRID) [PMID 34079125]; PCM1 (IntAct/BioGRID) [PMID 26638075, 34079125]; PIBF1 (IntAct/BioGRID) [PMID 26638075]; PICK1 (IntAct/BioGRID) [PMID 26186194, 28514442, 32296183, 33961781]; PKHD1 (BioGRID) [PMID 34079125]; PLEKHG1 (IntAct/BioGRID) [PMID 26638075]; PMF1 (IntAct/BioGRID) [PMID 28514442, 33961781]; PRKACA (BioGRID) [PMID 33957083].
CEP89 interacts with PTPRG (IntAct/BioGRID) [PMID 27880917]; RAB35 (BioGRID) [PMID 34079125]; RAC1 (BioGRID) [PMID 31871319]; RAC3 (BioGRID) [PMID 31871319]; RAP1GDS1 (BioGRID) [PMID 33961781]; RET (BioGRID) [PMID 26638075, 34079125]; RHOA (BioGRID) [PMID 31871319]; RHOB (BioGRID) [PMID 31871319, 34079125]; RHOC (BioGRID) [PMID 31871319]; RHOD (BioGRID) [PMID 31871319]; RHOF (BioGRID) [PMID 31871319]; RHOG (BioGRID) [PMID 31871319]; RHOJ (BioGRID) [PMID 31871319]; RHOQ (BioGRID) [PMID 31871319]; SAMD4B (IntAct/BioGRID) [PMID 26638075]; SFN (IntAct/BioGRID) [PMID 36931259]; SIRT2 (IntAct/BioGRID) [PMID 26638075]; SLC25A12 (IntAct/BioGRID) [PMID 26638075]; SRBD1 (IntAct/BioGRID) [PMID 26638075]; SSX2IP (IntAct/BioGRID) [PMID 26638075]; STX7 (BioGRID) [PMID 34079125]; TBC1D2B (IntAct/BioGRID) [PMID 26638075]; TBC1D31 (IntAct/BioGRID) [PMID 26638075]; TCHP (IntAct/BioGRID) [PMID 26638075]; TOP1MT (BioGRID) [PMID 33961781].
CEP89 interacts with TP53BP2 (IntAct/BioGRID) [PMID 26638075]; TRIM37 (IntAct/BioGRID) [PMID 26638075]; TTK (IntAct/BioGRID) [PMID 26638075]; TXLNA (IntAct/BioGRID) [PMID 26638075]; TXLNG (IntAct/BioGRID) [PMID 26638075]; UNC45A (IntAct/BioGRID) [PMID 26638075]; VPS33A (BioGRID) [PMID 29778605]; WDR45 (IntAct/BioGRID) [PMID 26638075]; WDR83 (IntAct/BioGRID) [PMID 26638075]; WHAMMP3 (BioGRID) [PMID 33961781]; WRAP73 (IntAct/BioGRID) [PMID 26638075]; XRN1 (IntAct/BioGRID) [PMID 26638075]; YTHDC1 (BioGRID) [PMID 34048709]; YWHAB (IntAct/BioGRID) [PMID 28514442, 33961781, 36931259]; YWHAE (IntAct/BioGRID) [PMID 31980649, 36931259]; YWHAG (IntAct/BioGRID) [PMID 26638075, 28514442, 33961781, 36931259]; YWHAH (IntAct/BioGRID) [PMID 26638075, 28514442, 33961781, 36931259]; YWHAQ (IntAct/BioGRID) [PMID 28514442, 33961781, 36931259]; YWHAZ (IntAct/BioGRID) [PMID 36931259]; ZBTB18 (IntAct) [PMID 35800763]; ZFPL1 (BioGRID) [PMID 34079125]; ZNF263 (BioGRID) [PMID 33961781].